# rectal epithelium

Organism: Caenorhabditis elegans
Source: Alliance of Genome Resources curated wild-type expression

epithelium connecting intestine and anus.

Genes expressed here (178):
- aagr-3: (Nematoda Life Stage, in situ reporter) PMID:15338614
- aakg-4: (Nematoda Life Stage, in situ reporter) PMID:24516399
- aakg-5: (Nematoda Life Stage, in situ reporter) PMID:24516399
- add-1: (Nematoda Life Stage, in situ reporter) PMID:22307086; (Nematoda Life Stage, in situ reporter) PMID:15338614
- adt-3 (Peptidase M12B domain-containing protein): (Nematoda Life Stage, in situ reporter) PMID:15338614
- akt-2: (Nematoda Life Stage, in situ reporter) PMID:9716402
- amx-2: (Nematoda Life Stage, in situ reporter) PMID:25978500
- arf-1: (Nematoda Life Stage, in situ reporter) PMID:15338614
- atp-3: (Nematoda Life Stage, in situ reporter) PMID:15338614
- best-13: (Nematoda Life Stage, in situ reporter) PMID:15338614
- C01B10.3: (Nematoda Life Stage, in situ reporter) PMID:16480708
- C10G8.8: (Nematoda Life Stage, in situ reporter) PMID:15338614
- C13F10.7: (Nematoda Life Stage, in situ reporter) PMID:15338614
- C16C10.4: (Nematoda Life Stage, in situ reporter) PMID:15338614
- C17H11.6 (RBR-type E3 ubiquitin transferase): (Nematoda Life Stage, in situ reporter) PMID:15338614
- C30F12.2: (Nematoda Life Stage, in situ reporter) PMID:15338614
- calu-1: (Nematoda Life Stage, in situ reporter) PMID:15338614
- cash-1: (Nematoda Life Stage, in situ reporter) PMID:15338614
- cav-2: (Nematoda Life Stage, in situ reporter) PMID:15338614
- ccdc-47: (Nematoda Life Stage, in situ reporter) PMID:15338614
- cct-1: (Nematoda Life Stage, in situ reporter) PMID:15338614
- cdh-4: (Nematoda Life Stage, in situ reporter) PMID:16480708; (Nematoda Life Stage, in situ reporter) PMID:15338614; 1 more
- cdr-2: (Nematoda Life Stage, in situ reporter) PMID:15338614
- ceh-88: (Nematoda Life Stage, in situ reporter) PMID:15338614
- cest-31: (Nematoda Life Stage, in situ reporter) PMID:15338614
- cfim-2 (Cleavage and polyadenylation specificity factor subunit 6;RRM domain-containing protein): (Nematoda Life Stage, in situ reporter) PMID:15338614
- cle-1: (Nematoda Life Stage, in situ reporter) PMID:11257122
- crb-3: (larva Ce, in situ reporter) PMID:25661870
- crml-1: (Nematoda Life Stage, in situ reporter) PMID:19244282
- crp-1: (Nematoda Life Stage, in situ reporter) PMID:15659649
- ddb-1: (Nematoda Life Stage, in situ reporter) PMID:17145765
- ddx-19: (Nematoda Life Stage, in situ reporter) PMID:15338614
- dgn-1: (Nematoda Life Stage, in situ reporter) PMID:16611689
- dhhc-4: (Nematoda Life Stage, in situ reporter) PMID:15338614
- did-2: (Nematoda Life Stage, in situ reporter) PMID:15338614
- dis-3: (Nematoda Life Stage, in situ reporter) PMID:15338614
- djr-1.2: (Nematoda Life Stage, in situ reporter) PMID:15338614
- dop-4: (Nematoda Life Stage, in situ reporter) PMID:16001968
- dpy-31: (Nematoda Life Stage, in situ reporter) PMID:15579684; (Nematoda Life Stage, in situ reporter) PMID:20109220
- dve-1: (Nematoda Life Stage, in situ reporter) PMID:15338614
- egl-19: (Nematoda Life Stage, in situ reporter) PMID:15338614
- egl-5: (Nematoda Life Stage, in situ reporter) PMID:18308937; (Nematoda Life Stage, immunohistochemistry) PMID:10049576
- eif-3.B: (Nematoda Life Stage, in situ reporter) PMID:15338614
- eif-3.E: (Nematoda Life Stage, in situ reporter) PMID:15338614
- eif-6: (Nematoda Life Stage, in situ reporter) PMID:15338614
- enol-1: (Nematoda Life Stage, in situ reporter) PMID:15338614
- erfa-3: (Nematoda Life Stage, in situ reporter) PMID:15338614
- exc-4: (Nematoda Life Stage, in situ reporter) PMID:14684823
- exc-5: (Nematoda Life Stage, in situ reporter) PMID:11415987
- F13D12.3: (Nematoda Life Stage, in situ reporter) PMID:16480708
- F23F1.5: (Nematoda Life Stage, in situ reporter) PMID:15338614
- F33H2.3: (Nematoda Life Stage, in situ reporter) PMID:15338614
- F53B1.2: (Nematoda Life Stage, in situ reporter) PMID:15338614
- fkb-6: (Nematoda Life Stage, in situ reporter) PMID:15338614
- gcc-1: (Nematoda Life Stage, in situ reporter) PMID:15338614
- gid-1: (Nematoda Life Stage, in situ reporter) PMID:15338614
- gmap-2: (Nematoda Life Stage, in situ reporter) PMID:36339267
- gon-14: (Nematoda Life Stage, in situ reporter) PMID:15133127
- gon-2: (Nematoda Life Stage, in situ reporter) PMID:15338614
- grd-12 (Ground-like domain-containing protein): (Nematoda Life Stage, in situ reporter) PMID:17076889; (Nematoda Life Stage, in situ reporter) PMID:15338614
- grd-13: (Nematoda Life Stage, in situ reporter) PMID:17076889
- grd-14: (Nematoda Life Stage, in situ reporter) PMID:17076889
- grd-5: (Nematoda Life Stage, in situ reporter) PMID:17076889
- grl-10: (Nematoda Life Stage, in situ reporter) PMID:15338614; (Nematoda Life Stage, in situ reporter) PMID:17076889
- grl-17: (Nematoda Life Stage, in situ reporter) PMID:15338614; (Nematoda Life Stage, in situ reporter) PMID:17076889
- grl-29 (Ground-like domain-containing protein): (Nematoda Life Stage, in situ reporter) PMID:17076889
- grl-4: (Nematoda Life Stage, in situ reporter) PMID:15338614; (Nematoda Life Stage, in situ reporter) PMID:17076889
- grl-5: (Nematoda Life Stage, in situ reporter) PMID:17076889
- grl-8: (Nematoda Life Stage, in situ reporter) PMID:17076889
- haf-7: (Nematoda Life Stage, in situ reporter) PMID:15338614
- hinf-1: (Nematoda Life Stage, in situ reporter) PMID:15338614
- hmg-11: (Nematoda Life Stage, in situ reporter) PMID:15338614
- hog-1: (Nematoda Life Stage, in situ reporter) PMID:17076889
- hosl-1: (Nematoda Life Stage, in situ reporter) PMID:15338614
- hst-3.1: (Nematoda Life Stage, in situ reporter) PMID:23451335
- ifb-1: (Nematoda Life Stage, in situ reporter) PMID:15338614
- igcm-3: (Nematoda Life Stage, in situ reporter) PMID:19341471
- inx-10: (Nematoda Life Stage, in situ reporter) PMID:12064609
- inx-12: (Nematoda Life Stage, in situ reporter) PMID:19621339
- inx-13: (Nematoda Life Stage, in situ reporter) PMID:19621339
- inx-3: (Nematoda Life Stage, in situ reporter) PMID:19621339
- inx-8 (Innexin-8): (Nematoda Life Stage, in situ reporter) PMID:19621339
- inx-9: (Nematoda Life Stage, in situ reporter) PMID:19621339
- isp-1: (Nematoda Life Stage, in situ reporter) PMID:15338614
- itr-1: (Nematoda Life Stage, in situ reporter) PMID:10499793; (Nematoda Life Stage, in situ reporter) PMID:11237590
- K10C3.4: (Nematoda Life Stage, in situ reporter) PMID:18824511
- kars-1: (Nematoda Life Stage, in situ reporter) PMID:15338614
- ldh-1: (Nematoda Life Stage, in situ reporter) PMID:15338614
- let-653: (Nematoda Life Stage, in situ reporter) PMID:15338614
- let-92: (Nematoda Life Stage, in situ reporter) PMID:15338614
- lin-26: (Nematoda Life Stage, in situ reporter) PMID:18308937
- lnkn-1: (Nematoda Life Stage, in situ reporter) PMID:15338614
- M106.3: (Nematoda Life Stage, in situ reporter) PMID:15338614
- mab-10: (Nematoda Life Stage, RNA in situ) PMID:21862562
- maea-1: (Nematoda Life Stage, in situ reporter) PMID:15338614
- mai-2: (Nematoda Life Stage, in situ reporter) PMID:15338614
- mask-1: (Nematoda Life Stage, in situ reporter) PMID:15338614
- mir-57: (Nematoda Life Stage, in situ reporter) PMID:20824072
- mlc-5: (Nematoda Life Stage, in situ reporter) PMID:15338614
- mrpl-38: (Nematoda Life Stage, in situ reporter) PMID:15338614
- mtch-1: (Nematoda Life Stage, in situ reporter) PMID:15338614
- nas-27: (Nematoda Life Stage, in situ reporter) PMID:20109220
- nas-30: (Nematoda Life Stage, in situ reporter) PMID:20109220
- nas-37: (Nematoda Life Stage, in situ reporter) PMID:15539494; (Nematoda Life Stage, in situ reporter) PMID:15338614; 1 more
- nas-38: (Nematoda Life Stage, in situ reporter) PMID:15338614
- nas-7: (Nematoda Life Stage, in situ reporter) PMID:20109220
- ncr-1: (Nematoda Life Stage, in situ reporter) PMID:15509773
- ndk-1: (Nematoda Life Stage, in situ reporter) PMID:15338614
- nhr-112: (Nematoda Life Stage, in situ reporter) PMID:15338614
- nhr-148: (Nematoda Life Stage, in situ reporter) PMID:15338614
- nhr-17: (Nematoda Life Stage, in situ reporter) PMID:15338614
- nhr-41: (Nematoda Life Stage, in situ reporter) PMID:14738886
- nhr-69: (Nematoda Life Stage, in situ reporter) PMID:14738886
- nhr-85: (Nematoda Life Stage, in situ reporter) PMID:14738886
- nmad-1: (Nematoda Life Stage, in situ reporter) PMID:15338614
- nmt-1 (Glycylpeptide N-tetradecanoyltransferase;putative glycylpeptide N-tetradecanoyltransferase): (Nematoda Life Stage, in situ reporter) PMID:15338614
- nrd-1: (Nematoda Life Stage, in situ reporter) PMID:15338614
- ntl-2.1: (Nematoda Life Stage, in situ reporter) PMID:15338614
- paa-1: (Nematoda Life Stage, in situ reporter) PMID:15338614
- pals-26: (Nematoda Life Stage, in situ reporter) PMID:15338614
- pat-12 (Protein pat-12): (Nematoda Life Stage, in situ reporter) PMID:15338614
- pbrm-1 (Bromo domain-containing protein;HMG box domain-containing protein): (Nematoda Life Stage, in situ reporter) PMID:15338614
- pcdr-1: (Nematoda Life Stage, in situ reporter) PMID:30692178
- pes-4 (K Homology domain-containing protein): (Nematoda Life Stage, in situ reporter) PMID:8364222
- pes-8: (Nematoda Life Stage, in situ reporter) PMID:8364222
- pha-4: (Nematoda Life Stage, immunohistochemistry) PMID:9584117
- phac-1 (Phosphatase and actin regulator 2): (Nematoda Life Stage, in situ reporter) PMID:15338614
- pigv-1: (Nematoda Life Stage, in situ reporter) PMID:25807459
- pinn-1: (Nematoda Life Stage, in situ reporter) PMID:15338614
- ppk-2: (Nematoda Life Stage, in situ reporter) PMID:15338614
- qua-1: (Nematoda Life Stage, in situ reporter) PMID:16502424; (Nematoda Life Stage, in situ reporter) PMID:15338614
- R02E4.1: (Nematoda Life Stage, in situ reporter) PMID:16480708
- R07E5.7: (Nematoda Life Stage, in situ reporter) PMID:15338614
- rgl-1: (Nematoda Life Stage, in situ reporter) PMID:15338614
- rig-6 (Contactin rig-6): (Nematoda Life Stage, in situ reporter) PMID:19341471
- rpl-12: (Nematoda Life Stage, in situ reporter) PMID:15338614
- rpl-24: (Nematoda Life Stage, in situ reporter) PMID:15338614
- rpl-34: (Nematoda Life Stage, in situ reporter) PMID:15338614
- rpl-7A: (Nematoda Life Stage, in situ reporter) PMID:15338614
- rpn-5: (Nematoda Life Stage, in situ reporter) PMID:15338614
- sek-1: (Nematoda Life Stage, in situ reporter) PMID:11751572
- sel-2 (Putative neurobeachin homolog): (Nematoda Life Stage, in situ reporter) PMID:17215302
- sel-9: (Nematoda Life Stage, in situ reporter) PMID:15338614
- sft-4: (Nematoda Life Stage, in situ reporter) PMID:15338614
- sftb-2: (Nematoda Life Stage, in situ reporter) PMID:15338614
- sir-2.2: (Nematoda Life Stage, in situ reporter) PMID:15338614
- sknr-1: (Nematoda Life Stage, in situ reporter) PMID:15338614
- smo-1: (Nematoda Life Stage, in situ reporter) PMID:15338614
- snr-5 (putative small nuclear ribonucleoprotein F): (Nematoda Life Stage, in situ reporter) PMID:15338614
- soc-2 (Leucine-rich repeat protein soc-2): (Nematoda Life Stage, in situ reporter) PMID:15338614
- spsb-1: (Nematoda Life Stage, in situ reporter) PMID:24098140
- srbc-58: (Nematoda Life Stage, in situ reporter) PMID:15338614
- str-250: (Nematoda Life Stage, in situ reporter) PMID:29293491
- svh-5: (Nematoda Life Stage, in situ reporter) PMID:15338614
- swsn-4: (Nematoda Life Stage, in situ reporter) PMID:15338614
- sym-4: (Nematoda Life Stage, in situ reporter) PMID:15338614
- syx-6: (Nematoda Life Stage, in situ reporter) PMID:15338614
- T10B11.6: (Nematoda Life Stage, in situ reporter) PMID:15338614
- tag-123: (Nematoda Life Stage, in situ reporter) PMID:15533247
- ten-1: (Nematoda Life Stage, in situ reporter) PMID:15936327
- tep-1: (Nematoda Life Stage, in situ reporter) PMID:15338614
- trak-1: (Nematoda Life Stage, in situ reporter) PMID:18592415
- tsn-1 (Staphylococcal nuclease domain-containing protein 1): (Nematoda Life Stage, in situ reporter) PMID:15338614
- tsp-21: (adult Ce, in situ reporter) PMID:25978409; (L4 larva Ce, in situ reporter) PMID:25978409; 2 more
- uaf-2: (Nematoda Life Stage, in situ reporter) PMID:15338614
- unc-116: (Nematoda Life Stage, in situ reporter) PMID:15338614
- vav-1: (Nematoda Life Stage, in situ reporter) PMID:16213217
- vig-1: (Nematoda Life Stage, in situ reporter) PMID:15338614
- vps-32.2 (pseudo): (Nematoda Life Stage, in situ reporter) PMID:15338614
- vps-52 (Vacuolar protein sorting-associated protein 52 homolog): (Nematoda Life Stage, in situ reporter) PMID:15338614
- wrt-10: (Nematoda Life Stage, in situ reporter) PMID:17076889
- wwp-1: (Nematoda Life Stage, in situ reporter) PMID:15338614
- Y53C12B.1: (Nematoda Life Stage, in situ reporter) PMID:15338614
- Y54F10AL.1: (Nematoda Life Stage, in situ reporter) PMID:15338614
- Y54G11A.7: (Nematoda Life Stage, in situ reporter) PMID:15338614
- Y75B8A.7: (Nematoda Life Stage, in situ reporter) PMID:15338614
- ZK792.1: (Nematoda Life Stage, in situ reporter) PMID:15338614
- ZK829.7: (Nematoda Life Stage, in situ reporter) PMID:15338614

Further genes annotated to more specific terms (35):
bus-1, cdh-10, cdh-3, ceh-6, cye-1, daf-6, dpy-23, eat-5, egl-20, egl-26, egl-27, exp-1, inx-11, inx-19, jmjd-3.1, lin-17, lin-29, lin-3, lin-44, lin-48, mab-23, mab-9, mom-2, mpk-1, pak-1,
pal-1, peb-1, pezo-1, pnc-1, ref-2, sem-4, set-2, sox-2, srx-4, wdr-5.1

Identifier: WBbt:0005800
Parent terms: is a hypodermis; part of rectum
Child terms with annotated genes: K' cell (11); Y cell (20); F cell (20); U cell (18)
